Organism: Homo sapiens
Source: miEAA, NPInter mature

microRNAs (3):
hsa-miR-187-3p hsa-miR-29a-5p hsa-miR-29b-2-5p

microRNA set: RP11-108K14.4
